Organism: Aspergillus nidulans FGSC A4
Source: Gene Ontology annotations
Aspect: biological process
Evidence codes: IBA biological aspect of ancestor; IEA electronic annotation; ISO sequence orthology

Genes annotated directly (4):
- ANIA_08273 (ubiquinol--cytochrome-c reductase subunit 2): involved in, IBA
- ANID_20005 (cytochrome b): involved in, IBA | acts upstream of or within, ISO PMID:6253835; ISO PMID:7034966
- cycA: involved in, IBA
- rip1 (ubiquinol--cytochrome-c reductase catalytic subunit RIP1): involved in, IBA

Genes annotated directly: involved in, IBA; IEA (5):
- ANIA_04388 (ubiquinol--cytochrome-c reductase subunit 7)
- ANIA_05969 (cytochrome b-c1 complex subunit 10)
- ANIA_00357 (ubiquinol--cytochrome-c reductase catalytic subunit CYT1)
- ANIA_03922 (cytochrome b-c1 complex subunit 9)
- ANIA_05597 (cytochrome b-c1 complex subunit 6 family protein)

GO term: mitochondrial electron transport, ubiquinol to cytochrome c
The transfer of electrons from ubiquinol to cytochrome c that occurs during oxidative phosphorylation, mediated by the multisubunit enzyme known as complex III.
Identifier: GO:0006122
Parent terms: is a aerobic electron transport chain; part of mitochondrial ATP synthesis coupled electron transport
